GRK2 (G protein-coupled receptor kinase 2)
Homo sapiens, KEA3, STRING library

Content: functional partners from STRING

Associated proteins (1456):
A1BG-AS1, ABCB1, ABCG2, ABI1, ABL1, ABL2, ACE, ACKR2, ACKR3, ACKR4, ACKR5, ACTB, ACVR2A, ACVRL1, ADAR, ADCY1, ADCY2, ADCY3, ADCY4, ADCY5, ADCY6, ADCY7, ADCY8, ADCY9, ADH5,
ADIPOR1, ADORA1, ADORA2A, ADORA2B, ADORA3, ADRA1A, ADRA1B, ADRA1D, ADRA2A, ADRA2B, ADRA2C, ADRB1, ADRB2, ADRB3, AFF2, AGO1, AGO2, AGT, AGTR1, AGTR2, AIF1, AIF1L, AKAP1, AKAP12, AKAP13,
AKAP5, AKAP6, AKAP9, AKT1, AKT2, AKT3, ALB, ALDH1A2, ALDH7A1, ALX4, ANKRD13C, ANPEP, ANXA1, AP1B1, APLNR, APP, APPL1, AR, AREG, ARF1, ARF6, ARFGAP1, ARFGAP3, ARHGEF1, ARHGEF11,
ARHGEF12, ARHGEF25, ARHGEF6, ARHGEF7, ARL3, ARR3, ARRB1, ARRB2, ARRDC3, ASIC1, ASIC2, ASPN, ATP2A2, AVP, AVPR1A, AVPR1B, AVPR2, AXIN1, BAALC, BCL2L1, BCL2L11, BCR, BDKRB1, BDKRB2, BDNF,
BMAL1, BMP4, BMX, BRS3, BTC, BTK, C3AR1, C5AR1, CA3, CABP1, CABP2, CABP4, CABP5, CABP7, CACNA1B, CACNA1C, CALB1, CALB2, CALCA, CALM1, CALM2, CALM3, CALML3, CALML4, CALML5,
CALML6, CALN1, CAPN2, CASP1, CASP3, CASP8, CASP9, CASQ1, CASQ2, CASR, CAV1, CAV3, CBY3, CCK, CCKAR, CCKBR, CCL11, CCL19, CCL2, CCL21, CCL3, CCL4, CCR1, CCR10, CCR2,
CCR3, CCR4, CCR5, CCR6, CCR7, CCR8, CCR9, CCRL2, CD101, CD40LG, CD44, CDC42, CDC42BPA, CDC42BPB, CDK2, CDKN2A, CDON, CEP85, CEP95, CERS1, CETN1, CETN2, CETN3, CFAP77, CFDP1,
CFL1, CHKA, CHP1, CHP2, CHRM1, CHRM2, CHRM3, CHRM4, CHRM5, CHUK, CIB1, CIB2, CIB3, CIB4, CIT, CKAP4, CLEC4E, CLEC7A, CLK2, CLOCK, CLTC, CLXN, CMKLR1, CMKLR2, CNGA1,
CNGA2, CNR1, CNR2, CNTNAP1, COL1A1, COPB2, CORO1A, CREB1, CRH, CRHR1, CRHR2, CRLF1, CRTC1, CRYAB, CSF2, CSK, CSNK1A1, CSNK1A1L, CSNK1D, CSNK1E, CSNK1G1, CSNK1G2, CSNK1G3, CSRP3, CTRB1,
CX3CL1, CX3CR1, CXCL1, CXCL10, CXCL12, CXCL2, CXCL3, CXCL5, CXCL6, CXCL8, CXCR1, CXCR2, CXCR3, CXCR4, CXCR5, CXCR6, CYCS, CYFIP1, CYP24A1, CYP27B1, CYSLTR1, CYSLTR2, DACT3, DARS1, DDX6,
DEAF1, DECR1, DGKB, DGKE, DHCR7, DHH, DICER1, DLG4, DLX5, DNAAF5, DNAJA3, DNAJB1, DNAJC14, DNM1, DNM2, DRC4, DRC8, DRD1, DRD2, DRD3, DRD4, DRD5, DSC2, DSC3, DVL2,
ECE2, ECHDC1, EDN1, EDN2, EDN3, EDNRA, EDNRB, EEA1, EEF1A1, EEF1A2, EFCAB11, EFCAB13, EFCAB3, EFCAB6, EFCAB7, EFCAB9, EFS, EGF, EGFR, EGR1, EIF3D, EIF4E, EIF4EBP1, ELANE, EN2,
EPHA2, EPN1, EPS15, ERBB2, EREG, EVC, EVC2, EZH2, EZR, F2, F2R, F2RL1, F2RL2, F2RL3, F3, FASLG, FBXO21, FERMT2, FFAR1, FFAR2, FFAR3, FFAR4, FGF10, FGF17, FGF2,
FGF4, FGF8, FGF9, FGFR2, FGR, FLNA, FMN1, FMR1, FN1, FOLR1, FOLR2, FOLR3, FOS, FOXO1, FOXO3, FOXP3, FPR1, FPR2, FPR3, FRK, FSHR, FXR1, FXR2, FYN, FZD4,
GABBR1, GALR1, GALR2, GALR3, GAPDH, GAS1, GAST, GATA4, GBX2, GCG, GCGR, GDF1, GFAP, GFPT1, GFPT2, GGT5, GHSR, GIPR, GIT1, GIT2, GLA, GLI1, GLI2, GLI3, GLP1R,
GNA11, GNA12, GNA13, GNA14, GNA15, GNAI1, GNAI2, GNAI3, GNAO1, GNAQ, GNAS, GNAZ, GNB1, GNB2, GNB3, GNB4, GNB5, GNG10, GNG11, GNG12, GNG13, GNG2, GNG3, GNG4, GNG5,
GNG7, GNG8, GNGT1, GNGT2, GNRH1, GNRH2, GNRHR, GOLPH3, GPC3, GPER1, GPR101, GPR119, GPR12, GPR132, GPR135, GPR139, GPR142, GPR143, GPR146, GPR148, GPR15, GPR150, GPR151, GPR161, GPR17,
GPR173, GPR176, GPR19, GPR21, GPR22, GPR25, GPR26, GPR27, GPR3, GPR31, GPR32, GPR33, GPR37, GPR37L1, GPR39, GPR4, GPR45, GPR50, GPR52, GPR55, GPR6, GPR61, GPR62, GPR63, GPR65,
GPR68, GPR78, GPR83, GPR84, GPR85, GPR87, GPR88, GPRASP1, GPRC6A, GPS1, GPSM1, GRB2, GREM1, GRIA1, GRIK1, GRIN2A, GRIN2B, GRK1, GRK3, GRK4, GRK5, GRK6, GRK7, GRM1, GRM3,
GRM5, GRP, GRPR, GSK3A, GSK3B, GSTM1, GSTM3, GSTM5, GTPBP4, GUCA1A, GUCA1B, GUCA1C, GUCY2D, GUCY2F, H3-7, HASPIN, HBB, HCAR1, HCAR2, HCAR3, HCK, HCRT, HCRTR1, HCRTR2, HDAC1,
HDAC5, HDAC6, HHIP, HINT1, HNRNPC, HNRNPDL, HNRNPK, HNRNPU, HOXD10, HOXD11, HOXD12, HOXD13, HOXD9, HPCA, HPCAL1, HPCAL4, HPGDS, HRAS, HRH1, HRH2, HRH3, HRH4, HSD17B7, HSP90AA1, HSP90AB1,
HSPA1A, HSPA4, HSPB1, HSPB2, HSPB3, HSPG2, HTR1A, HTR1B, HTR1D, HTR1E, HTR1F, HTR2A, HTR2B, HTR2C, HTR3B, HTR4, HTR5A, HTR6, HTR7, HTT, IFNA17, IFNA2, IFNA21, IFNG, IGF1,
IGF1R, IGHV4-38-2, IGSF21, IHH, IKBKB, IKBKE, IL10, IL13, IL17A, IL18, IL1B, IL1R1, IL2, IL33, IL33R, IL4, IL4I1, IL5, IL6, INCENP, INPP5K, INS, INSR, IRAK1, IRAK4,
IRS1, ITCH, ITGAM, ITPKB, ITPKC, ITPR1, ITPR3, JAK1, JAK2, JUN, KCNA2, KCNF1, KCNG1, KCNIP1, KCNIP2, KCNIP3, KCNIP4, KCNJ3, KCNJ5, KCNJ6, KCNMA1, KDM1A, KDM1B, KIF27, KIF3A,
KIF3B, KIF3C, KIF7, KISS1, KISS1R, KLC1, KNG1, KRAS, KRT81, LCK, LDLR, LFNG, LHCGR, LIN28A, LMBR1, LMNA, LPAR1, LPAR2, LPAR3, LPAR4, LPAR5, LPAR6, LRIG3, LRRK1, LRRK2,
LSP1, LTB4R, LTB4R2, LYN, MAOA, MAOB, MAP1B, MAP2K1, MAP2K2, MAP2K7, MAPK1, MAPK10, MAPK14, MAPK3, MAPK8, MAPK8IP2, MAPKAP1, MAPT, MAS1, MATK, MBP, MC1R, MC2R, MC3R, MC4R,
MC5R, MCF2, MCHR1, MCHR2, MDM2, MERTK, MGAT4C, MLH1, MLN, MLNR, MMP9, MOB3A, MPO, MSN, MTNR1A, MTNR1B, MTOR, MYC, MYD88, MYL1, MYL10, MYL11, MYL12A, MYL12B, MYL2,
MYL3, MYL4, MYL5, MYL6, MYL6B, MYL7, MYL9, NARS2, NAT1, NCALD, NCBP3, NCK1, NCK2, NCS1, NDUFAF3, NEDD4, NEDD4L, NEUROG1, NEXN, NFKB1, NFKBIA, NFKBIB, NGF, NHERF1, NMB,
NMBR, NMS, NMU, NMUR1, NMUR2, NOG, NOS1, NOS2, NOS3, NOVA2, NOX4, NPAS2, NPBWR1, NPBWR2, NPFF, NPFFR1, NPFFR2, NPPB, NPS, NPSR1, NPY, NPY1R, NPY2R, NPY4R, NPY5R,
NR3C2, NSF, NTN1, NTRK1, NTRK2, NTS, NTSR1, NTSR2, NUFIP1, NUFIP2, NUMB, NXF1, NXF2, NXF2B, OCM, OCM2, OLFML1, OPN1LW, OPN1SW, OPN3, OPN4, OPN5, OPRD1, OPRK1, OPRL1,
OPRM1, OPTN, OR10A2, OR10A3, OR10A4, OR10A5, OR10A6, OR10A7, OR10AD1, OR10AG1, OR10C1, OR10G2, OR10G3, OR10G4, OR10G7, OR10G8, OR10G9, OR10H1, OR10H2, OR10H3, OR10H4, OR10H5, OR10J1, OR10J3, OR10J5,
OR10K1, OR10K2, OR10P1, OR10Q1, OR10R2, OR10S1, OR10T2, OR10V1, OR10W1, OR10X1, OR10Z1, OR11A1, OR11G2, OR11H1, OR11H12, OR11H4, OR11H6, OR11L1, OR12D2, OR12D3, OR13A1, OR13C2, OR13C3, OR13C4, OR13C5,
OR13C8, OR13C9, OR13D1, OR13F1, OR13G1, OR13H1, OR13J1, OR14A16, OR14C36, OR14I1, OR14J1, OR1A1, OR1A2, OR1B1, OR1C1, OR1D2, OR1D5, OR1E1, OR1E2, OR1F1, OR1G1, OR1I1, OR1J1, OR1J2, OR1J4,
OR1K1, OR1L1, OR1L3, OR1L4, OR1L6, OR1L8, OR1M1, OR1N1, OR1N2, OR1Q1, OR1S1, OR1S2, OR2A1, OR2A12, OR2A14, OR2A2, OR2A25, OR2A4, OR2A5, OR2AE1, OR2AG1, OR2AG2, OR2AK2, OR2AP1, OR2AT4,
OR2B11, OR2B2, OR2B3, OR2B6, OR2C1, OR2C3, OR2D2, OR2D3, OR2F1, OR2F2, OR2G2, OR2G3, OR2G6, OR2H1, OR2H2, OR2J2, OR2J3, OR2K2, OR2L13, OR2L2, OR2L3, OR2L5, OR2L8, OR2M2, OR2M3,
OR2M4, OR2M5, OR2M7, OR2S2, OR2T1, OR2T10, OR2T11, OR2T12, OR2T2, OR2T27, OR2T29, OR2T3, OR2T33, OR2T34, OR2T4, OR2T5, OR2T6, OR2T8, OR2V1, OR2V2, OR2W1, OR2W3, OR2Y1, OR2Z1, OR3A1,
OR3A2, OR3A3, OR4A15, OR4A16, OR4A47, OR4A5, OR4B1, OR4C11, OR4C12, OR4C13, OR4C15, OR4C16, OR4C3, OR4C46, OR4C6, OR4D1, OR4D10, OR4D11, OR4D2, OR4D5, OR4D6, OR4D9, OR4E2, OR4F15, OR4F17,
OR4F21, OR4F29, OR4F4, OR4F5, OR4F6, OR4K1, OR4K13, OR4K14, OR4K15, OR4K17, OR4K2, OR4K5, OR4L1, OR4M1, OR4N2, OR4N5, OR4P4, OR4Q3, OR4S1, OR4S2, OR4X1, OR4X2, OR51A2, OR51A4, OR51A7,
OR51B2, OR51B4, OR51B5, OR51B6, OR51D1, OR51E1, OR51E2, OR51F1, OR51F2, OR51G1, OR51G2, OR51I1, OR51I2, OR51L1, OR51M1, OR51Q1, OR51S1, OR51T1, OR51V1, OR52A1, OR52A5, OR52B2, OR52B4, OR52B6, OR52D1,
OR52E2, OR52E4, OR52E6, OR52E8, OR52H1, OR52I1, OR52I2, OR52J3, OR52K1, OR52K2, OR52L1, OR52M1, OR52N1, OR52N2, OR52N4, OR52N5, OR52R1, OR52W1, OR56A1, OR56A3, OR56A4, OR56A5, OR56B1, OR56B4, OR5A1,
OR5A2, OR5AC2, OR5AK2, OR5AN1, OR5AP2, OR5AR1, OR5AS1, OR5AU1, OR5B12, OR5B17, OR5B2, OR5B21, OR5B3, OR5C1, OR5D13, OR5D14, OR5D16, OR5D18, OR5F1, OR5H1, OR5H14, OR5H15, OR5H2, OR5H6, OR5I1,
OR5J2, OR5K1, OR5K2, OR5K3, OR5K4, OR5L1, OR5L2, OR5M1, OR5M10, OR5M11, OR5M3, OR5M8, OR5M9, OR5P2, OR5P3, OR5T1, OR5T2, OR5T3, OR5V1, OR5W2, OR6A2, OR6B1, OR6B2, OR6B3, OR6C1,
OR6C2, OR6C3, OR6C4, OR6C6, OR6C65, OR6C68, OR6C70, OR6C74, OR6C75, OR6C76, OR6F1, OR6K2, OR6K3, OR6K6, OR6M1, OR6N1, OR6N2, OR6P1, OR6Q1, OR6S1, OR6T1, OR6V1, OR6X1, OR6Y1, OR7A10,
OR7A17, OR7A5, OR7C1, OR7C2, OR7D2, OR7D4, OR7E24, OR7G1, OR7G2, OR7G3, OR8A1, OR8B12, OR8B2, OR8B3, OR8B4, OR8B8, OR8D1, OR8D2, OR8D4, OR8G1, OR8G5, OR8H1, OR8H2, OR8H3, OR8I2,
OR8J1, OR8J3, OR8K1, OR8K3, OR8K5, OR8S1, OR8U1, OR8U3, OR9A2, OR9A4, OR9G1, OR9G4, OR9I1, OR9K2, OR9Q1, OR9Q2, OTX1, OTX2, OXER1, OXT, OXTR, P2RY1, P2RY10, P2RY11, P2RY2,
P2RY6, P4HB, PAPOLA, PAQR3, PAX2, PBK, PCDHGA12, PCDHGA5, PDC, PDCL, PDE2A, PDE3B, PDE4A, PDE4B, PDE4C, PDE4D, PDE5A, PDE6B, PDE6G, PDE7A, PDE8A, PDE8B, PDGFRB, PDYN, PEBP1,
PEBP4, PER2, PFDN1, PGAM1, PGAM2, PGAM4, PI3, PIK3CA, PIK3CG, PIN1, PITX2, PKDREJ, PKM, PLCB1, PLCB2, PLCB3, PLD1, PLD2, PLEK, PLG, PLPBP, PMCH, PNMT, PNOC, POMC,
PPARG, PPBP, PPEF1, PPEF2, PPFIA1, PPP1CC, PPP1R12A, PPP1R16B, PPP1R1A, PPP1R9A, PPP1R9B, PPP2CA, PPP3R1, PPP3R2, PPWD1, PREX1, PRKACA, PRKACB, PRKACG, PRKAR1A, PRKAR1B, PRKCA, PRKCB, PRKCD, PRKCG,
PRKCI, PRKCZ, PRKD1, PRKG1, PRKX, PRLHR, PROK1, PROK2, PROKR1, PROKR2, PRR16, PSMC6, PTAFR, PTCH1, PTEN, PTGDR, PTGER1, PTGER2, PTGER3, PTGER4, PTGFR, PTGIR, PTH, PTH1R, PTK2B,
PTPA, PTPN11, PTPRF, PVALB, PXN, QRFP, QRFPR, RAB11A, RAB14, RAB4A, RAB5A, RAC2, RACK1, RAET1E, RAF1, RALA, RANBP9, RAPGEF3, RAPGEF4, RCVRN, RDX, REEP1, REN, RGR, RGS1,
RGS10, RGS11, RGS12, RGS13, RGS14, RGS17, RGS18, RGS19, RGS2, RGS20, RGS3, RGS4, RGS5, RGS6, RGS7, RGS7BP, RGS8, RGS9, RGS9BP, RHBDL3, RHO, RHOA, RHOD, RIC8A, RIC8B,
RICTOR, RIPK4, RNASEL, RNF41, RNF44, RNLS, ROCK1, RPA1, RPIA, RPLP2, RPS6, RRH, RUNX2, RXFP3, RXFP4, RXRA, RXRB, RXRG, RYR2, S100A1, S1PR1, S1PR2, S1PR3, SAA1, SAG,
SCGN, SCN10A, SCNN1A, SCNN1B, SCNN1G, SCT, SELL, SERPINA4, SERPINE2, SHC1, SHH, SIRT1, SLC18A2, SLC1A3, SLC25A29, SLC2A4, SLC6A2, SLC6A3, SLC9A3, SLC9A5, SLC9A9, SMAD2, SMAD4, SMN1, SMN2,
SMO, SMURF1, SMURF2, SNAP91, SNCA, SNX25, SNX27, SOCS3, SOS1, SPATA13, SPATA21, SPG7, SPHK1, SPHK2, SPRED1, SRC, SRGAP2, SRGAP3, SST, SSTR1, SSTR2, SSTR3, SSTR4, SSTR5, STAT3,
STON2, STRN, STX1A, SUCLG1, SUCLG2, SUFU, SULT1E1, SYT1, TAAR1, TAAR2, TAAR5, TAAR6, TAAR8, TAAR9, TAC1, TAC3, TACR1, TACR2, TACR3, TBC1D14, TBC1D4, TBK1, TBX1, TBXA2R, TEC,
TESC, TESK2, TFAP2A, TGFB1, TGFBR1, TGFBR2, TGFBR3, TH, THBS1, THBS2, THBS4, THEM4, TLR1, TLR10, TLR2, TLR4, TLR5, TLR6, TLR9, TMEM41B, TMEM65, TMEM87B, TMTC1, TNF, TNFRSF11B,
TNFRSF1A, TNFRSF4, TNNC1, TNNC2, TNNI3, TP53, TPM2, TRAF6, TRH, TRHR, TRIM13, TRIP10, TRPC3, TRPV1, TSC2, TSC22D4, TSHR, TSNARE1, TUBB, TULP3, TXK, TYR, UBC, UBE2M, UBE2S,
UBE3A, UNC79, USF1, USP32, UTS2, UTS2B, UTS2R, VANGL2, VCAN, VCL, VEGFA, VEZF1, VIPR2, VPS16, VSIR, VSNL1, WDR1, WDTC1, WLS, WNT1, WNT3A, WNT5A, XCL1, XCL2, XCR1,
YES1, YWHAZ, ZAP70, ZIC2, ZNF789, ZP2
